Gene list: DAP3
Species: Homo sapiens
Database: Harmonizome dataset MSigDB Cancer Gene Co-expression Modules
Description: death associated protein 3. Mammalian mitochondrial ribosomal proteins are encoded by nuclear genes and help in protein synthesis within the mitochondrion. Mitochondrial ribosomes (mitoribosomes) consist of a small 28S subunit and a large 39S subunit. They have an estimated 75% protein to rRNA composition compared to prokaryotic ribosomes, where this ratio is reversed. Another difference between mammalian mitoribosomes and prokaryotic ribosomes is that the latter contain a 5S rRNA. Among different species, the proteins comprising the mitoribosome differ greatly in sequence, and sometimes in biochemical properties, which prevents easy recognition by sequence homology. This gene encodes a 28S subunit protein that also participates in apoptotic pathways which are initiated by tumor necrosis factor-alpha, Fas ligand, and gamma interferon. This protein potentially binds ATP/GTP and might be a functional partner of the mitoribosomal protein S27. Multiple alternatively spliced transcript variants encoding distinct isoforms have been found for this gene. Pseudogenes corresponding to this gene are found on chromosomes 1q and 2q. [provided by RefSeq, Dec 2010] (NCBI Entrez Gene Database, 7818)
Link: http://www.broadinstitute.org/gsea/msigdb/cards/MORF_DAP3
Set type: co-expressed gene
Association: gene-gene associations by co-expression of genes across collections of microarray samples
Measurement: gene expression by microarray or RNA-seq

Genes (300):
AATF, ABCB7, ACLY, AFG3L2, AHCYL1, ALG3, ANAPC5, AP2M1, ARFGAP2, ARPC5, ATG5, ATP5MC2, ATP5MC3, ATP5MF, ATP5MG, ATP5PB, ATP6V1F, ATXN10, BAG6, BANF1, BRD3, BRD8, BTF3, BUB3, CALM2,
CANX, CAPZA1, CAPZB, CBX3, CCDC59, CCT2, CCT3, CCT7, CDV3, CLNS1A, CNBP, CNOT7, COMMD3, COPS5, COPS6, COX4I1, COX5B, COX6A1, COX6B1, COX7A2L, COX7B, COX7C, COX8A, CPSF6, CS,
CSNK2B, CTBP1, CTDNEP1, CYC1, DAP3, DDB1, DDOST, DDT, DDX21, DDX39A, DDX46, DDX49, DDX50, DEK, DGUOK, DHX15, DNAJC8, DNPEP, DRG1, DYNLL1, EBP, EIF1AX, EIF2B4, EIF2B5, EIF3D,
EIF3E, EIF3I, EIF3K, EIF3L, EIF3M, EIF4A2, EIF6, EPRS1, EXOSC8, FAM120A, FBL, FBXW11, FDPS, FIBP, GANAB, GATD3, GDI2, GPAA1, GPN1, GTF3A, HADHB, HAX1, HDAC1, HNRNPA1, HNRNPA2B1,
HNRNPAB, HNRNPC, HNRNPR, HNRNPU, HNRNPUL1, HSP90AB1, HSPA14, HSPA8, HSPD1, HUWE1, IDH3B, IFRD1, IK, ILF2, IMPDH1, INTS8, JTB, KARS1, KHDRBS1, LRPPRC, LSM2, LYPLA1, MAGOH, MAPK1IP1L, MARCHF7,
MDH1, METAP1, MRPL23, MRPL9, NAA38, NACA, NAP1L4, NCBP2, NDUFB5, NDUFS3, NDUFV1, NELFB, NIPSNAP1, NIPSNAP2, NOL11, NONO, NRDC, NSA2, NUCLEOLIN, NUP188, OXA1L, PAPOLA, PARK7, PDAP1, PDHB,
PGK1, PHB2, PIGC, PIN1, PNRC2, POLR2H, POLR2I, POP5, PPIA, PPIH, PPP1R11, PPP1R7, PPP1R8, PPP2R1A, PPP6C, PRICKLE4, PRKAG1, PRKAR1A, PSMA1, PSMA7, PSMB1, PSMB2, PSMB3, PSMB4, PSMB6,
PSMB7, PSMD13, PSMD2, PSMD8, PTBP1, PTMA, PUF60, PUM2, QARS, RALY, RAN, RBM15, RBMX, RHEB, RNF138, RPL12, RPL13A, RPL14, RPL17, RPL19, RPL22, RPL23, RPL23A, RPL24, RPL27,
RPL27A, RPL3, RPL31, RPL32, RPL35A, RPL37, RPL37A, RPL38, RPL39, RPL4, RPL41, RPL5, RPL6, RPL7, RPL7A, RPL9, RPN2, RPP40, RPS16, RPS17, RPS2, RPS23, RPS24, RPS28, RPS29,
RPS3, RPS3A, RPS6, RPS7, RPS8, RPSA, RTRAF, RUVBL2, RWDD1, SARS1, SDHA, SEC61B, SERP1, SET, SETD3, SLC25A3, SLC25A5, SLC30A9, SLC7A5P1, SMARCC2, SMNDC1, SNRNP200, SNRPA, SNRPB, SNRPD3,
SNRPE, SP3, SPCS2, SRP14, SRP19, SRP72, SRP9, SRRM1, SRSF1, SRSF2, SRSF3, SRSF7, SRSF9, SSR2, STARD7, STOML2, SUMO1, SUMO2, TARDBP, TBCB, TBL3, TCEA1, TIAL1, TMA7, TMEM147,
TRA2B, TRAPPC3, TUFM, TUG1, UBA1, UBA52, UBE2I, UBE2L3, UQCRB, UQCRH, UTP3, UXT, VDAC2, VGLL4, XPO1, XPO7, XRCC5, YWHAB, YWHAQ, YWHAZ, ZC3H15, ZNF146, ZNF207, ZNHIT3, ZPR1
